# lbh

Organism: Danio rerio
Source: FishEnrichr library GO Biological Process 2018
Set type: genes annotated to a Gene Ontology biological process

Genes (40):
alx1, atp6v0a1a, disc1, erbb3b, fscn1a, hif1ab, lef1, lrp5, masp1, med13b, meis3, mmp17b, nrarpa, nrp1a, nrp2a, nrp2b, ovol1a, pbx4, phactr4a, phactr4b, plod3, radil, sema3aa, sema3ab, sema3b,
sema3c, sema3d, sema3e, sema3fa, sema3fb, sema3h, sema4ga, sema4gb, sema5ba, sema5bb, sema7a, sh3pxd2aa, sox10, tbx1, ttc8
